larval visceral muscle cell
Drosophila melanogaster, FlyBase phenotype annotations (phenotypic class, or the anatomical structure affected)

Muscle cell of a muscle of the embryonic/larval intestinal tract. Circular and longitudinal fibers surround the entire intestinal tract, with the exception of the recurrent layer of the proventriculus. The circular fibers derive from a bilaterally symmetrical band of mesodermal cells extending continuously throughout most of the germ band. The longitudinal fibers derive from clusters of mesodermal cells which appear during stage 12 at the posterior end of the embryo and migrate anteriorly.

Identifier: FBbt:00001035
Synonyms: embryonic/larval visceral muscle cell
Parent terms: is a visceral muscle cell; is a larval muscle cell
Child terms with annotated genes: embryonic/larval heart visceral muscle cell (4); embryonic/larval midgut muscle cell (4); embryonic/larval hindgut muscle cell (1); embryonic/larval midgut longitudinal visceral muscle cell (8); embryonic/larval thoracic alary-related muscle cell (1)

Genes whose perturbation gives this phenotype (9):
- Col4a1 (Collagen type IV alpha 1): Col4a1<del.hs> PMID:8887326
- eve (even skipped): eve<1> PMID:10375513
- Galphao (G protein alpha subunit o): Gαo<007> PMID:10352022
- if (inflated): if<B4> PMID:9585424; if<C2B> PMID:9539430; if<17> PMID:9539430
- ksr (kinase suppressor of ras): ksr<S-627> (embryonic stage, maternal effect) PMID:29066538; ksr<S-638> (embryonic stage, maternal effect) PMID:29066538
- lmd (lame duck): lmd<E202> (embryonic stage) PMID:25000973
- RyR (Ryanodine receptor): RyR<k04913> PMID:10811919; RyR<16> PMID:10811919
- sns (sticks and stones): sns<A3.24> PMID:10859168
- tin (tinman): tin<EC40> PMID:7915669; tin<unspecified> PMID:10352022

Further genes annotated to more specific terms (13):
- LanB2 (Laminin B2)
- pyr (pyramus)
- org-1 (optomotor-blind-related-gene-1)
- LanB1 (LanB1)
- AMPKalpha (AMP-activated protein kinase alpha subunit)
- Hem (HEM-protein)
- Ndg (Nidogen)
- rols (rolling pebbles)
- blow (blown fuse)
- ths (thisbe)
- HLH54F (HLH54F)
- tup (tailup)
- bap (bagpipe)
